Gene set: iga immunoglobulin complex
Species: Homo sapiens
Database: Harmonizome dataset GO Cellular Component Annotations 2015
Description: A protein complex composed of two identical immunoglobulin heavy chains of the IgA isotype and two identical immunoglobulin light chains, held together by disulfide bonds, and sometimes complexed with J chain or J chain and secretory component. An IgA immunoglobulin complex may be embedded in the plasma membrane or present in the extracellular space, in mucosal areas or other tissues, or circulating in the blood or lymph. (Gene Ontology, GO_0071745)
Link: http://amigo.geneontology.org/amigo/term/GO:0071745
Set type: cellular component

Genes (1):
JCHAIN
